Organism: Danio rerio
Source: ZFIN single-gene phenotypes, by affected structure or process
Aspect: biological process

Genes whose perturbation gives this phenotype (178):
- foxo3a (forkhead box O3A): (increased occurrence) AB + MO1-foxo3a ZDB-PUB-100806-8
- asah1b: (increased occurrence) WT + MO1-asah1b ZDB-PUB-120702-10
- kera: (increased occurrence) WT + MO1-kera ZDB-PUB-071108-7
- plrg1: (increased occurrence) WT + MO1-plrg1 + MO1-tp53 ZDB-PUB-090330-3; (increased occurrence) WT + MO1-plrg1 ZDB-PUB-090330-3
- ambra1a: (increased occurrence) WT + MO2-ambra1a ZDB-PUB-130201-15; (increased occurrence) WT + MO1-ambra1a ZDB-PUB-130201-15
- nr3c1: (increased occurrence) WT + MO2-nr3c1 ZDB-PUB-110317-12
- ift80: (increased occurrence) AB + MO1-ift80 ZDB-PUB-100309-25
- draxina: (increased occurrence) WT + MO1-draxina ZDB-PUB-120125-37
- apln: (decreased occurrence) WT + MO1-apln + MO4-tp53 ZDB-PUB-070310-8; (increased occurrence) WT + MO1-apln ZDB-PUB-070310-8
- auts2a: (increased occurrence) WT + MO1-auts2a ZDB-PUB-130201-20
- nolc1: (increased occurrence) WT + MO3-nolc1 ZDB-PUB-161007-1
- mettl3: (increased process quality) WT + MO1-mettl3 ZDB-PUB-140317-11
- birc5b: (increased occurrence) WT + MO5-birc5b ZDB-PUB-090123-11
- coq6: (increased occurrence) WT + MO1-coq6 ZDB-PUB-110519-33; (increased occurrence) WT + MO2-coq6 ZDB-PUB-110519-33
- gnl2: (increased occurrence) gnl2<bw41c/bw41c> ZDB-PUB-110524-17
- ezh2: (increased occurrence) ezh2<ul2/ul2> ZDB-PUB-170910-3
- bcl2l1: (increased occurrence) WT + MO1-bcl2l1 ZDB-PUB-120430-11
- sox32: (increased occurrence) sox32<ta56/ta56>; y1Tg ZDB-PUB-120106-5
- tnfrsf1b (tumor necrosis factor receptor superfamily, member 1B): (increased occurrence) y1Tg + MO2-tnfrsf1b ZDB-PUB-120909-5
- chaf1b: (increased occurrence) chaf1b<t24412/t24412> (TU) ZDB-PUB-071227-18
- yug: (increased occurrence) yug<tc1/tc1> ZDB-PUB-970210-19
- mob1a: (increased occurrence) WT + MO1-mob1a + MO4-tp53 ZDB-PUB-090302-34; (increased occurrence) WT + MO1-mob1a ZDB-PUB-090302-34
- igf2a: (increased occurrence) AB + MO1-igf2a ZDB-PUB-090921-16
- pax2a: (increased occurrence) pax2a<tu29a/tu29a> ZDB-PUB-061020-10
- glrx2: (increased process quality) WT + MO1-glrx2 ZDB-PUB-140620-7; (increased occurrence) WT + MO1-glrx2 ZDB-PUB-111206-8
- polr1b: (increased occurrence) ba2Tg + MO1-polr1b ZDB-PUB-191029-1
- gak: (increased occurrence) AB + MO1-gak ZDB-PUB-100126-1
- sirt1: (increased occurrence) sirt1<yu28/yu28> (AB) ZDB-PUB-190808-4
- esr2a: (increased occurrence) WT + MO2-esr2a ZDB-PUB-110110-11
- cdipt: (increased occurrence) cdipt<hi559Tg/hi559Tg> ZDB-PUB-110706-10
- tuba1a: (increased occurrence) WT + MO1-tuba1a ZDB-PUB-100211-4; (increased occurrence) WT + MO2-tuba1a ZDB-PUB-100211-4
- epcam: (increased occurrence) epcam<hi2151Tg/hi2151Tg> ZDB-PUB-090720-6
- spop: (increased occurrence) WT + MO1-spop ZDB-PUB-150917-5
- rela: (increased occurrence) AB + MO1-rela ZDB-PUB-090330-4
- ptpn6: (increased process quality) WT + MO1-ptpn6 ZDB-PUB-130131-13
- sec13: (increased occurrence) sec13<sq198/sq198> (AB) ZDB-PUB-120529-7
- sema4d: (increased occurrence) WT + MO1-sema4d ZDB-PUB-130322-37
- tiprl: (increased occurrence) WT + MO2-tiprl ZDB-PUB-120802-13
- guw: (increased occurrence) guw<m585/m585> (AB) ZDB-PUB-970210-18
- tert: (increased occurrence) tert<hu3430/hu3430> ZDB-PUB-130709-19
- leo1: (increased occurrence) leo1<knu6/knu6>; vu17Tg; vu19Tg ZDB-PUB-120702-4
- cep164: (increased occurrence) WT + MO1-cep164 + MO4-tp53 ZDB-PUB-120807-42; (increased occurrence) WT + MO2-cep164 ZDB-PUB-141024-2
- rps14: (increased occurrence) rps14<zf626/zf626> (AB) ZDB-PUB-160525-11
- adarb1a: (increased process quality) WT + MO1-adarb1a ZDB-PUB-140514-8; (increased process quality) WT + MO2-adarb1a ZDB-PUB-140514-8
- prdx3: (increased occurrence) AB + CRISPR5-prdx3 ZDB-PUB-240606-5
- lama2: (delayed) lama2<teg15a/teg15a> ZDB-PUB-120807-39
- akt2: (increased occurrence) WT + MO1-akt2 ZDB-PUB-100408-8
- ddx18: (increased occurrence) ddx18<hi1727Tg/hi1727Tg> ZDB-PUB-110613-24
- dhx8: (increased occurrence) EKW + MO2-dhx8 ZDB-PUB-120315-3; (increased occurrence) EKW + MO3-dhx8 ZDB-PUB-120315-3; (increased occurrence) dhx8<hg9/hg9>; y1Tg (EKW) ZDB-PUB-120315-3
- ocrl: (increased occurrence) ocrl<umc5Tg/umc5Tg> ZDB-PUB-120111-6
- cerkl: (increased occurrence) WT + MO3-cerkl ZDB-PUB-140513-139
- hmgb1a: (increased occurrence) WT + MO3-hmgb1a ZDB-PUB-110518-55
- prmt6: (process quality) AB + MO2-prmt6 ZDB-PUB-151022-1; (process quality) AB + MO1-prmt6 + MO4-tp53 ZDB-PUB-151022-1; (process quality) AB + MO2-prmt6 + MO4-tp53 ZDB-PUB-151022-1; 1 more
- nup107: (increased occurrence) nup107<tsu068Gt/tsu068Gt> (AB) ZDB-PUB-120927-15
- cops6 (COP9 signalosome subunit 6): (increased occurrence) AB + MO1-cops6 ZDB-PUB-110426-5
- htt: (increased occurrence) AB + MO1-htt ZDB-PUB-090217-4; (decreased occurrence) WT + MO1-htt ZDB-PUB-091005-11
- rps19: (increased occurrence) WT + MO1-rps19 ZDB-PUB-110119-17
- pin1: (increased occurrence) WT + MO1-pin1 ZDB-PUB-131119-38
- cdt1: (decreased occurrence) AB + MO2-cdt1 ZDB-PUB-090330-4
- ctns: (increased occurrence) ctns<sa14661/sa14661> ZDB-PUB-170216-2
- acd: (increased occurrence) WT + MO1-acd ZDB-PUB-110214-36
- tgfb3: (increased occurrence) y1Tg + MO1-tgfb3 + MO2-tgfb3 ZDB-PUB-100427-5
- pou5f3: (increased process quality) pou5f3<m793/m793> ZDB-PUB-140513-323
- mir125b-1 (microRNA 125b-1): (increased occurrence) WT + MO1-mir125b-1 ZDB-PUB-090319-19
- msrb3: (increased process quality) AB + MO1-msrb3 + MO4-tp53 ZDB-PUB-151028-7; (increased process quality) AB + MO2-msrb3 + MO4-tp53 ZDB-PUB-151028-7
- cdh4: (increased occurrence) WT + MO1-cdh4 ZDB-PUB-050603-2; (increased occurrence) WT + MO2-cdh4 ZDB-PUB-050603-2; (increased occurrence) AB + MO1-cdh4 ZDB-PUB-061031-21
- optn: (increased occurrence) optn<sa143/sa143> ZDB-PUB-141021-3
- surf1 (SURF1 cytochrome c oxidase assembly factor): (increased occurrence) WT + MO1-surf1 ZDB-PUB-070907-25; (increased occurrence) WT + MO1-surf1 + MO4-tp53 ZDB-PUB-070907-25
- rp2: (increased occurrence) AB + MO4-rp2 ZDB-PUB-110207-17
- mecp2: (increased occurrence) AB + MO5-mecp2 ZDB-PUB-160107-6
- sil1: (increased occurrence) AB + MO2-sil1 ZDB-PUB-161030-8
- chm: (increased occurrence) chm<rk10/rk10> (TL) ZDB-PUB-170224-2; (increased occurrence) chm<ru848/ru848> ZDB-PUB-090106-39; (increased occurrence) chm<rk10/rk10>; s843Tg ZDB-PUB-170106-2
- eif3i: (increased process quality) eif3i<la010697Tg/la010697Tg> ZDB-PUB-140826-15
- prmt8b: (increased occurrence) WT + MO2-prmt8b ZDB-PUB-130416-8
- plk1: (increased process quality) plk1<hi1856Tg/hi1856Tg> ZDB-PUB-131121-26
- polr1a: (increased occurrence) polr1a<hi3639Tg/hi3639Tg>; ir937Tg ZDB-PUB-150429-13
- gria2a (glutamate ionotropic receptor AMPA type subunit 2a): (increased process quality) WT + MO1-gria2a ZDB-PUB-140514-8
- mir25: (increased occurrence) WT + MO1-mir25 ZDB-PUB-130408-9
- syngap1b: (increased occurrence) nksaigff213aGt; nns14Tg + MO1-syngap1b ZDB-PUB-150418-11
- wtap (WT1 associated protein): (increased process quality) WT + MO1-wtap ZDB-PUB-140317-11
- col15a1b: (increased occurrence) TL + MO1-col15a1b ZDB-PUB-100621-18
- prl: (increased rate) WT + MO1-prl ZDB-PUB-081203-14
- cdh2: (increased occurrence) cdh2<m117/m117> (AB) ZDB-PUB-061031-21
- kitlga (kit ligand a): (increased occurrence) kitlga<tc244b/tc244b>; w47Tg ZDB-PUB-130211-11
- aoi: (increased occurrence) aoi<tr222d/tr222d> ZDB-PUB-970210-19
- wnt8a: (decreased occurrence) TU + MO1-wnt8a + MO2-wnt8a + MO4-tp53 ZDB-PUB-170401-10
- top2a (DNA topoisomerase II alpha): (increased occurrence) top2a<cz4/cz4> (AB) ZDB-PUB-090424-16; (increased occurrence) top2a<ucd3/ucd3> (AB) ZDB-PUB-111129-29
- enosf1: (increased occurrence) WT + MO1-enosf1 ZDB-PUB-111011-17; (increased occurrence) WT + MO2-enosf1 ZDB-PUB-111011-17
- gper1: (increased occurrence) WT + MO1-gper1 + MO4-tp53 ZDB-PUB-130422-13
- cenpw: (increased occurrence) WT + MO2-cenpw ZDB-PUB-110816-18
- wdr43: (increased occurrence) wdr43<tft001/tft001> ZDB-PUB-140410-25
- hipk2: (increased occurrence) WT + MO1-hipk2 ZDB-PUB-131119-38
- nsfa: (increased occurrence) nsfa<st53/st53> ZDB-PUB-111122-3
- ntn1a: (increased occurrence) y1Tg + MO1-ntn1a ZDB-PUB-090424-28
- trappc6b: (increased occurrence) WT + MO1-trappc6b ZDB-PUB-170621-9
- ache: (increased occurrence) ache<sb55/sb55> ZDB-PUB-020107-3
- rnu12: (increased rate) WT + MO1-rnu12 ZDB-PUB-071125-18
- marchf8: (increased process quality) WT + MO1-marchf8 ZDB-PUB-140513-105
- hax1: (increased occurrence) TU + MO2-hax1 ZDB-PUB-200426-10
- snapc4: (increased occurrence) snapc4<s445/s445>; um14Tg ZDB-PUB-120111-24
- racgap1: (increased occurrence) racgap1<ta52a/ta52a> ZDB-PUB-160625-7
- pax5: (increased occurrence) AB + MO1-pax5 + MO2-pax5 + MO3-pax5 + MO4-pax5 + MO5-pax5 ZDB-PUB-061020-10
- pdcd2: (increased occurrence) WT + MO2-pdcd2 ZDB-PUB-120718-38
- sad: (increased occurrence) sad<m367/m367> (AB) ZDB-PUB-970210-18
- sf3b1: (increased occurrence) sf3b1<hi3394aTg/hi3394aTg> (AB) ZDB-PUB-180209-5
- nipblb: (increased occurrence) AB + MO3-nipblb ZDB-PUB-131119-22
- dhfr: (increased occurrence) WT + MO1-dhfr + MO3-dhfr ZDB-PUB-111129-31
- mcm5 (minichromosome maintenance complex component 5): (increased occurrence) AB + MO1-mcm5 ZDB-PUB-090330-4
- aspm (assembly factor for spindle microtubules): (increased occurrence) WT + MO1-aspm ZDB-PUB-110609-13
- sfpq: (increased occurrence) sfpq<tr241/tr241> ZDB-PUB-070330-42
- gdf6a: (decreased occurrence) gdf6a<m233/m233> (AB) ZDB-PUB-101115-22; (increased occurrence) gdf6a<m233/m233> (AB) ZDB-PUB-101115-22
- ppm1kb: (increased occurrence) AB + MO2-ppm1kb ZDB-PUB-070330-30; (increased occurrence) AB + MO1-ppm1kb ZDB-PUB-070330-30
- tbx5a: (increased occurrence) WT + MO1-tbx5a ZDB-PUB-111025-7; (increased occurrence) WT + MO1-tbx5a ZDB-PUB-120718-9
- cep55l: (increased process quality) cep55l<e48/e48> ZDB-PUB-150211-5; (increased occurrence) zf195Tg + MO3-cep55l ZDB-PUB-170308-10; (increased occurrence) zf195Tg + CRISPR1-cep55l ZDB-PUB-170308-10
- bdnf: (increased occurrence) AB + MO1-bdnf ZDB-PUB-090217-4
- syf2: (increased occurrence) WT + MO1-syf2 ZDB-PUB-120327-13
- etv5a: (increased occurrence) TU + MO5-etv5a ZDB-PUB-131112-9
- yap1: (increased occurrence) AB + MO2-yap1 ZDB-PUB-090429-7
- coil: (increased occurrence) WT + MO1-coil ZDB-PUB-100408-9
- ncor2: (increased process quality) WT + MO2-ncor2 ZDB-PUB-140827-8
- toporsa: (increased occurrence) WT + MO1-toporsa ZDB-PUB-101222-34
- klf9: (increased occurrence) WT + MO1-klf9 ZDB-PUB-171004-6
- gtpbp3: (increased occurrence) AB + MO2-gtpbp3 ZDB-PUB-160519-26
- phf8: (increased occurrence) WT + MO1-phf8 ZDB-PUB-100719-42
- anh: (increased occurrence) anh<m767/m767> (AB) ZDB-PUB-970210-18
- fbxo5: (increased occurrence) fbxo5<hi2648Tg/hi2648Tg> ZDB-PUB-090828-20
- bco2l: (increased occurrence) AB/TL + MO1-bco2l ZDB-PUB-120706-25
- mib1: (increased occurrence) mib1<ta52b/ta52b> ZDB-PUB-081218-29
- mlh1: (increased occurrence) mlh1<hu1919/hu1919> (AB/TL) ZDB-PUB-070210-16
- foxl1 (forkhead box L1): (increased occurrence) WT + MO1-foxl1 ZDB-PUB-061222-15
- phf21ab: (increased occurrence) WT + MO1-phf21ab ZDB-PUB-120718-1
- ptpn11a: (increased occurrence) WT + MO4-ptpn11a ZDB-PUB-100525-19; (increased occurrence) WT + MO3-ptpn11a ZDB-PUB-100525-19
- trim69: (increased occurrence) WT + MO1-trim69 + MO4-tp53 ZDB-PUB-160401-5; (increased occurrence) WT + MO1-trim69 ZDB-PUB-160401-5
- rpl11: (increased occurrence) WT + MO1-rpl11 ZDB-PUB-090112-14
- badb: (increased occurrence) AB + MO4-badb ZDB-PUB-210603-2
- myo5b: (increased occurrence) myo5b<tt221/tt221> ZDB-PUB-210928-19; (increased occurrence) myo5b<t30835/t30835> ZDB-PUB-210928-19; (increased occurrence) myo5b<t30834/t30834> ZDB-PUB-210928-19
- pes1: (increased occurrence) pes<vu166/vu166>; vu12Tg ZDB-PUB-120306-13
- mdm2: (increased occurrence) TU + MO2-mdm2 ZDB-PUB-100119-13; (increased occurrence) WT + MO1-mdm2 ZDB-PUB-130208-1
- tp53: (decreased occurrence) WT + MO4-tp53 ZDB-PUB-070310-8; (decreased occurrence) WT + MO4-tp53 ZDB-PUB-090112-14; (decreased occurrence) TU + MO4-tp53 ZDB-PUB-170401-10
- dre-mir-26b: (increased occurrence) AB/TU + MO1-dre-mir-26b ZDB-PUB-120727-23
- rps7: (increased process quality) rps7<hi1034bTg/hi1034bTg> ZDB-PUB-150702-3; (increased occurrence) WT + MO1-rps7 ZDB-PUB-110520-25
- ntn4 (netrin 4): (increased occurrence) y1Tg + MO1-ntn4 ZDB-PUB-120105-64; (increased occurrence) y1Tg + MO2-ntn4 ZDB-PUB-120105-64
- gbx2: (increased occurrence) ba2Tg + MO1-gbx2 ZDB-PUB-180523-6
- fis1: (increased occurrence) WT + MO2-fis1 ZDB-PUB-160809-10; (increased occurrence) WT + MO1-fis1 ZDB-PUB-160809-10
- mpi: (increased occurrence) AB + MO1-mpi ZDB-PUB-170624-2
- rhs: (increased occurrence) rhs<t30505/t30505> ZDB-PUB-210928-19
- cox5ab: (increased occurrence) WT + MO1-cox5ab ZDB-PUB-070907-25
- lgi1a: (increased occurrence) TU + MO2-lgi1a ZDB-PUB-100910-37; (increased occurrence) TU + MO1-lgi1a ZDB-PUB-100910-37
- fgf8a: (increased occurrence) fgf8a<ti282a/ti282a> ZDB-PUB-081031-1
- ssw: (increased occurrence) ssw<m762/m762> (AB) ZDB-PUB-970210-18
- disc1: (increased occurrence) WT + MO5-disc1 ZDB-PUB-110901-1
- ncor1: (increased process quality) WT + MO1-ncor1 ZDB-PUB-140827-8
- cox5aa: (increased occurrence) WT + MO1-cox5aa ZDB-PUB-070907-25
- ddc: (increased occurrence) AB/TU + MO1-ddc ZDB-PUB-130903-34
- smarcal1 (SWI/SNF related, matrix associated, actin dependent regulator of chromatin, subfamily a-like 1): (increased occurrence) AB + MO1-smarcal1 ZDB-PUB-100105-21
- arl6ip1: (increased occurrence) AB + MO1-arl6ip1 ZDB-PUB-120326-14; (decreased occurrence) AB + MO1-arl6ip1 + MO4-tp53 ZDB-PUB-120326-14
- slc16a2: (increased occurrence) AB + MO5-slc16a2 ZDB-PUB-140601-8; (increased occurrence) AB + MO4-tp53 + MO5-slc16a2 ZDB-PUB-140601-8
- ambra1b: (increased occurrence) WT + MO2-ambra1b ZDB-PUB-130201-15; (increased occurrence) WT + MO1-ambra1b ZDB-PUB-130201-15
- emx3: (increased occurrence) WT + MO1-emx3 ZDB-PUB-070907-25
- cln3: (increased occurrence) TL + MO1-cln3 ZDB-PUB-160622-4
- plk4: (increased occurrence) AB/TU + MO2-plk4 + MO3-plk4 ZDB-PUB-170214-276
- scrt2 (scratch family zinc finger 2): (increased occurrence) WT + MO2-scrt2 ZDB-PUB-110124-18
- fabp3: (increased process quality) WT + MO1-fabp3 ZDB-PUB-130722-4
- cdkn1a: (decreased occurrence) AB + MO1-cdkn1a ZDB-PUB-090330-4
- shank3a: (increased occurrence) nksaigff213aGt; nns14Tg + MO2-shank3a ZDB-PUB-150418-11
- dnmt1: (increased occurrence) dnmt1<s872/s872> ZDB-PUB-090731-2; (increased occurrence) dnmt1<s872/s872>; jh1Tg; m1018Tg ZDB-PUB-090731-2
- gnl3: (increased occurrence) gnl3<hu3259/hu3259> ZDB-PUB-110524-17
- clu: (increased occurrence) WT + MO1-clu ZDB-PUB-141202-9
- gmnn: (increased occurrence) twu34Tg + MO2-gmnn ZDB-PUB-110519-30; (decreased occurrence) AB + MO2-gmnn ZDB-PUB-090330-4
- apex1: (increased occurrence) WT + MO4-apex1 ZDB-PUB-060921-7
- adtrp1: (increased occurrence) is5Tg; zf289Tg + MO1-adtrp1 ZDB-PUB-170908-11
- ctbp2a: (increased occurrence) WT + MO1-ctbp2a ZDB-PUB-050201-3
- rps29: (increased occurrence) rps29<hi2903Tg/hi2903Tg> ZDB-PUB-111130-7
- esco2: (increased process quality) esco2<hi2865Tg/hi2865Tg> ZDB-PUB-150606-7; (increased occurrence) WT + MO1-esco2 ZDB-PUB-110609-59
- igf2b: (increased occurrence) AB + MO3-igf2b ZDB-PUB-090921-16
- foxe1: (increased occurrence) WT + MO1-foxe1 ZDB-PUB-090616-16; (increased occurrence) WT + MO2-foxe1 ZDB-PUB-090616-16
- pi4kaa: (increased rate) WT + MO1-pi4kaa ZDB-PUB-091120-17
- trappc11: (increased occurrence) trappc11<hi1532bTg> ZDB-PUB-110519-27

Further genes annotated to more specific terms (19):
kita, csrnp1b, cebpa, atp6ap1b, clint1a, epas1b, vps11, birc5a, pigu, pink1, lrrk2, eftud2, aurka, atp6v0d1, fzd8a, grinab, etfdh, cdk5rap3, bicdl1

Phenotype: apoptotic process
A programmed cell death process which begins when a cell receives an internal (e.g. DNA damage) or external signal (e.g. an extracellular death ligand), and proceeds through a series of biochemical events (signaling pathway phase) which trigger an execution phase. The execution phase is the last step of an apoptotic process, and is typically characterized by rounding-up of the cell, retraction of pseudopodes, reduction of cellular volume (pyknosis), chromatin condensation, nuclear fragmentation (karyorrhexis), plasma membrane blebbing and fragmentation of the cell into apoptotic bodies. When the execution phase is completed, the cell has died.
Identifier: GO:0006915
Synonyms: apoptotic cell death; apoptotic programmed cell death; programmed cell death by apoptosis
Parent terms: is a programmed cell death
Child terms with annotated genes: neuron apoptotic process (13); apoptotic signaling pathway (4); execution phase of apoptosis (3); melanocyte apoptotic process (2); retinal cell apoptotic process (1)
